# rhombomere 7

Organism: Mus musculus
Source: Enrichr library Allen Brain Atlas
Set type: genes expressed above or below the brain average in a brain structure
Resource: http://www.brain-map.org/

Up-regulated or higher (301):
Aanat, Abca7, Abtb2, Acad8, Adam7, Adamts10, Agpat3, Aicda, Aif1, Alms1, Ankrd35, Ankrd55, Ano2, Apcs, Arhgap28, Armcx5, Asah2, Asb14, Aspg, Aurkb, Avl9, Awat1, Axin1, Baz2b, Bend3,
Birc3, C10ORF11, C11ORF73, C16ORF62, C8ORF74, C9ORF173, Cabyr, Capn1, Casp8ap2, Cast, Cavin1, Ccdc34, Ccdc61, Ccs, Cd151, Cln8, Ccr4, Col14a1, Comtd1, Creb3l1, CST9L, Cyp7a1, Dcun1d4, Ddb2, Ddt,
Ddx11, Dipk1a, Dmbx1, Dmrta1, Dnajb7, Dnajc5b, Dnase1, Dpysl4, Dram2, Dsc2, Dtd1, Dusp28, Egf, Ehmt1, Eif5a2, Elf4, Engase, ERVFRD-1, Esyt1, Etv3, Evpl, Exog, Exosc1, Fam111a, Fam170a,
Fam170b, Fbxo17, Fbxw8, Folr1, Folr2, Frrs1, Frs3, Galnt12, Gba1, Gbx2, Gem, Ggct, Ghrh, Glra4, Gpha2, Gpr157, Gpr183, Gpr63, Gpr82, Gpx2, Gpx7, Gramd2b, Gsdmd, Gtf3a, H3c8,
Hal, Hars1, Hebp2, Hilpda, Hmmr, Hmx1, Hoxa2, Hoxc4, Hoxd10, Hpx, Ido1, Igf1, Ikzf4, Il12rb1, Ing1, Irak1bp1, Irak3, Irgm1, Itgax, Itpr3, Itprip, Jak3, Kat5, Kcna7, Kcnj13,
Kcnj8, KIAA1324L, KIAA1919, Kiss1, Klf1, Klhl15, Klhl25, Klhl8, Nrl, Lcn9, Ldlr, Lims1, Lmx1b, LOC100505478, Lrrc27, Ly6g6d, Lyzl6, Mall, Mapk12, Mbtps2, Mc4r, Mdga2, Cblif, Mlxipl, Mmel1,
Mrpl10, Mrpl19, Msgn1, Msh2, Msto1, Muc20, Myh7, Myl12b, Myo1a, Nccrp1, Ncoa4, Nfe2l2, Nipal1, Nkrf, Nod1, Nodal, Myc, Nox1, Nr2c2ap, Nrg4, Nsdhl, Oaz2, Ocm, Olig3, Or10c1,
Or10j5, Or13a1, Or13g1, Or2c1, Or2t6, Or51d1, Palb2, Pam16, Parp16, Pax7, Pax8, Pcdhb2, Pcdhga2, Pcnx3, Pcyt1b, Pdk4, Pdss2, Pex14, Pigx, Pikfyve, Plcd4, Plk3, Pot1a, Pou4f1, Pphln1,
Ppp1r14b, Ppp1r27, Prkaa1, Prodh2, Prrg4, Prrx2, Prss35, Psma8, Ptpn18, Ptprm, Rap2c, Rbm4b, Rbms1, Rfx6, Rnf151, Rnf7, Rpp14, Samd3, Scaper, Sema3b, Sgpp1, Siah3, Sit1, Slc10a5, Slc11a2,
Slc1a7, Slc25a31, Slc4a8, Slc6a18, Slco1c1, Snx22, Snx8, Sox5, Spast, Spint4, Spn, Spon2, St8sia4, Steap4, Stx19, Sv2c, Taar6, Tacr2, Taf1d, Tas1r3, TAS2R1, TAS2R4, TAS2R41, TAS2R7, Tbx15,
Tbx21, Tcfl5, Tekt5, Tex13b, Thada, Thtpa, Thumpd2, Tigd4, Timm17a, Tmc1, Tmc4, Tmem160, Tmem54, Tmprss7, Tnni3, Tnni3k, Tnnt2, Tph2, Tpmt, Traf3, Tsc22d4, Tshb, Ttbk2, Ttc34, Ttc9c,
Tut4, Tyms, Ubqln3, Ucp3, Ufc1, Upk1b, Utp6, Vac14, Vwa5b1, Wdfy4, Wdr72, Wdr81, Wnt10b, Wnt2b, Wnt8b, Xpnpep2, Zc3h12c, Zcwpw1, Zdhhc21, Zfp341, Zfp511, Zfp618, Zfp654, Zkscan2, ZNF208,
ZNF559-ZNF177

Down-regulated or lower (300):
Gga1, Shisa7, Pkm, Ehd2, Fubp1, Zp1, Fkbp1a, Ptprn2, Chd3, Slc17a9, Ahsa1, Tubgcp5, Tafa3, Snai1, Tmc8, Rtl6, Mrps16, Mettl8, Zdhhc14, Mis12, Gdf6, Tmeff2, Cyp46a1, Snai3, Ssr3,
Dgkg, Wipi1, Agbl5, Itm2c, KIAA1598, Unc79, Ereg, Pprc1, Sdccag8, Rnf122, Slc6a1, Csmd1, E2f1, Smpd4, Fxr2, P3h3, Bcap29, Igfbpl1, Sox2, Herc1, Mpv17l2, Plk2, Cdh11, Dgat2, Anapc16,
Lztr1, Cilk1, Ppic, Rrs1, Blk, Man1a2, Tmbim6, Ldha, Ube2h, Tnrc6b, C1qa, Ubp1, Synpr, Ctsa, Zmynd11, Kri1, Astn1, Dcaf12, Atp6v1c1, Rapgefl1, Rsbn1, Oxct1, Six2, Pcdhga12, Cdh8,
Gria2, Anks1b, Dctn6, Pigyl, Spats2l, Tagap, Cirbp, Efna2, Tub, Cd209b, Zhx2, C1qc, Pank1, Elmo2, Tef, KIAA1324, Nell2, Hpcal4, Tbc1d13, Nedd4l, Nr2f2, Fzd3, Enox1, Rhobtb2, Rpl11,
Mat2a, Kdm3a, Tpd52, Rasal1, Nr2f1, Oaf, Arg2, Phc1, Katnal1, Hcfc2, Prrc1, Spink1, Pip5k1a, Grin2b, C6ORF62, Zscan22, Gas7, Phf14, Gpr162, Flad1, Cdk5r2, Sobp, Cyc1, Parp8, Acox1,
Deaf1, Cd200r1l, Myt1l, Mri1, Zfand6, Cdx1, Rbm34, Sar1a, Ap3m2, C4ORF29, Med29, Bex4, Celf2, Pum1, Pdzd4, Srsf11, Dhx8, Ncoa3, Slc24a3, Apold1, Nucks1, Rps3, Dnajc4, Kcnj9, Pdzd11,
Nudt2, Clk4, Bbs9, Ift38, Nedd8, Snd1, Fos, Vmac, Rtn1, Elp2, Plagl1, Zfp207, Retreg2, Iffo2, Cdc42bpa, Api5, Fyn, Psap, Rnase13, Kdm5b, Crym, Csf1r, Tpsg1, Atat1, Nnat,
Nsf, Snrnp70, Hsd17b6, Kctd11, Pdx1, Senp6, Pcbp4, Aldh3a2, Kcnf1, Slc7a11, Tmem132a, Kcnk10, Myo1b, Ngef, Cabp5, Chrm1, Alas1, Setd3, Esco1, Flot1, Cd47, Kalrn, Jph4, Ilk, Kynu,
Tdrkh, Hspa2, Usp30, Slc25a23, Prrc2a, Nono, Syt1, Camk2a, Fgf3, Mtmr4, Grm7, C10ORF54, Itm2b, Pcdh1, OR13C8, Matr3, Celf3, Dpf1, Pcmtd2, Cck, Syt6, Eif2ak2, Macroh2a1, Agap2, Armc5,
St6gal1, Zbtb2, Hmg20a, Rnasek, Psmd3, Flcn, Senp2, Aqp3, Mansc1, Calhm5, Cdk7, Gja1, Barhl2, St8sia2, Rnf114, Ptk2, Brox, Optc, Pdlim5, Fxn, Cntn3, Syngap1, Sdhc, Hnrnpu, Enoph1,
Kansl1, Ctnnb1, Slc35a1, Tspyl1, Rc3h1, Atg13, C11ORF30, Ctxn1, Rac1, Glipr1l2, Trappc9, Pnoc, Neu3, Sdc3, Fbh1, Sys1, Rps15, Setd4, Usp4, Pes1, Mprip, Rhbdl1, Lrrn3, Stk16, Rab24,
ZNF644, Vps33a, Npepps, Apip, Gnb4, Snx15, Pten, Nherf1, Dis3l2, Gpr146, Slc13a5, Srpx2, Klf4, Col4a1, Cdk17, Cdk5r1, Fbxo25, Dapk1, Mast3, Edc4, Ccnk, Eef1g, Nxph3, Unc13b, Mlf2
